# GSK3B (glycogen synthase kinase 3 beta)

Organism: Homo sapiens
Source: KEA3, Cheng.KSIN library
Content: kinase-substrate interactions compiled by Cheng and colleagues

Substrates (108):
OTUD7B PTEN BCLAF1 PPP1R2 RELA GYS1 MYC CREB1 NFKB2 CIITA NFKB1 CCND3 PPP1R13L CTTN KLC2 PSPC1 ZYX BCL2L12 NEUROD1 SNAI1 CLOCK CDC25A MYCL PHLPP1 SMARCC2
APP HSF1 JUN PRKACB RELB DPYSL2 CDKN1A SNCAIP ATXN3 MYLK NIFK HLCS MAPT CEBPB PRKCE SMPX GPBP1L1 CCND1 CDX2 TNKS ADD2 DCX E2F1 FGR KLF5
PSEN1 CSDC2 RCAN1 FRAT1 NR1D1 BCL3 SPAG5 APC SNAI2 EIF2AK2 KAT5 SMAD1 CSRP3 HNRNPK BAX MITF FBXO4 RASSF1 ZHX1 HDAC4 VHL TP53 GCM1 SFPQ DPYSL3
RAP1GAP CTNNB1 UBE2A TRIP10 BMAL1 CABYR BCAM LRP6 HNRNPD POP7 SNRNP70 TOP2A NR3C1 ASCC1 SUFU CCND2 HCLS1 NEFH H1-5 NACA DROSHA MUC1 PRKAR1A BCL2L1 CLASP2
CCNE1 MTA1 SREBF1 ABI2 ESR1 MARK2 MCL1 RSBN1
